ribosomal protein S6 kinase activity
Drosophila melanogaster, Gene Ontology annotations

Catalysis of the reaction: ribosomal protein S6 + ATP = ribosomal protein S6 phosphate + ATP.

Identifier: GO:0004711
Parent terms: is a protein serine/threonine kinase activity
Aspect: molecular function
Evidence codes: IBA biological aspect of ancestor; IDA direct assay; IMP mutant phenotype; ISS sequence or structural similarity

Genes annotated directly (2):
- S6k (Ribosomal protein S6 kinase): enables, IDA (has input eIF4E1) PMID:11069885; IDA PMID:11862217; IMP (has input RpS6; part of TORC1 signaling) PMID:28829944; IDA PMID:8942996
- S6kII (Ribosomal protein S6 kinase II): enables, IDA PMID:16763554; IBA; ISS PMID:8039719
